# immune response to tumor cell

Organism: Mus musculus
Source: Gene Ontology annotations
Aspect: biological process
Evidence codes: IMP mutant phenotype; ISO sequence orthology

An immune system process that functions in the response of an organism to a tumor cell.

Genes annotated directly (2):
- Adam15 (ADAM metallopeptidase domain 15): involved in, ISO
- Prf1 (perforin 1 (pore forming protein)): involved in, IMP PMID:8164737

Further genes annotated to more specific terms (1):
Nkg7

Identifier: GO:0002418
Parent terms: is a response to tumor cell; is a immune response
Child terms with annotated genes: natural killer cell mediated immune response to tumor cell (1)
